Organism: Homo sapiens
Source: DisGeNET, all sources
Class: Disease or Syndrome

Score 0.3 or more (1):
SHOX

Score below 0.1, mostly text-mined (11):
EGFR, F2R, NR1I2, SLC52A2, PWAR1, GH1, KRAS, SHOX2, PDE4DIP, TAS2R31, LOC100996724

Disease: Langer Mesomelic Dysplasia Syndrome
UMLS: C0432230
